# ISOSORBIDE DINITRATE

Organism: Homo sapiens
Source: Harmonizome dataset DGIdb Drug Targets 2026
Set type: drug
Association: protein-drug associations by data aggregation and curation
Measurement: association by data aggregation

A glucitol derivative that has formula C6H8N2O8. (Chemical Entities of Biological Interest Ontology, CHEBI_6061)

Genes (10):
- CYB5R1 (cytochrome b5 reductase 1)
- CYB5R4 (cytochrome b5 reductase 4)
- CYB5R2 (cytochrome b5 reductase 2)
- GC (GC vitamin D binding protein)
- NPR1 (natriuretic peptide receptor 1)
- GUCY1A1 (guanylate cyclase 1 soluble subunit alpha 1)
- GUCY1B1 (guanylate cyclase 1 soluble subunit beta 1)
- CYB5R3 (cytochrome b5 reductase 3)
- GUCY1A2 (guanylate cyclase 1 soluble subunit alpha 2)
- PRL (prolactin)

Link: https://dgidb.org/results?searchType=drug&searchTerms=ISOSORBIDE DINITRATE
